# Cyclic Adenosine Monophosphate

Organism: Homo sapiens
Source: Harmonizome dataset DrugBank Drug Targets
Set type: drug
Association: protein-drug associations by manual literature curation
Measurement: association by literature curation

Genes (9):
- ABCC11 (ATP binding cassette subfamily C member 11)
- ABCC5 (ATP binding cassette subfamily C member 5)
- ABCC4 (ATP binding cassette subfamily C member 4 (PEL blood group))
- SLC22A6 (solute carrier family 22 member 6)
- SLC22A8 (solute carrier family 22 member 8)
- SLC22A7 (solute carrier family 22 member 7)
- PRKAR1A (protein kinase cAMP-dependent type I regulatory subunit alpha)
- PRKAR2B (protein kinase cAMP-dependent type II regulatory subunit beta)
- HCN2 (hyperpolarization activated cyclic nucleotide gated potassium and sodium channel 2)

Link: http://www.drugbank.ca/drugs/DB02527
